# CUGAAUU

Organism: Homo sapiens
Source: miEAA, miRBase Seed family mature

microRNAs (1):
hsa-miR-4680-3p
